# intracellular sodium ion homeostasis

Organism: Xenopus tropicalis
Source: Gene Ontology annotations
Aspect: biological process
Evidence codes: IBA biological aspect of ancestor

A homeostatic process involved in the maintenance of a steady state level of sodium ions within a cell.

Genes annotated directly: involved in, IBA (9):
atp12al, atp1a1, atp1a2, atp1a3, atp1b1, atp1b2, atp1b3, atp4a, atp4b

Identifier: GO:0006883
Synonyms: cellular sodium ion homeostasis
Parent terms: is a intracellular monoatomic cation homeostasis; is a sodium ion homeostasis
